Gene set: Cystic Fibrosis
Organism: Homo sapiens
Source: Enrichr library GeDiPNet 2023
Set type: genes associated with a disease
Resource: http://gedipnet.bicnirrh.res.in/

Genes (20):
- CFM1 (cystic fibrosis modifier 1)
- CFTR (CF transmembrane conductance regulator)
- CLCA4 (chloride channel accessory 4)
- DCTN4 (dynactin subunit 4)
- ENG (endoglin)
- FCGR2A (Fc gamma receptor IIa)
- HFE (homeostatic iron regulator)
- HLA-DRB9 (major histocompatibility complex, class II, DR beta 9 (pseudogene))
- MBL2 (mannose binding lectin 2)
- MUC4 (mucin 4, cell surface associated)
- SCNN1A (sodium channel epithelial 1 subunit alpha)
- SCNN1B (sodium channel epithelial 1 subunit beta)
- SCNN1G (sodium channel epithelial 1 subunit gamma)
- SERPINA1 (serpin family A member 1)
- SLC26A9 (solute carrier family 26 member 9)
- SLC6A14 (solute carrier family 6 member 14)
- SLC9A3 (solute carrier family 9 member A3)
- STX1A (syntaxin 1A)
- TGFB1 (transforming growth factor beta 1)
- TNFRSF1A (TNF receptor superfamily member 1A)
